# L-serine hydro-lyase (adding indole, L-tryptophan-forming) activity

Organism: Arabidopsis thaliana
Source: Gene Ontology annotations
Aspect: molecular function
Evidence codes: IDA direct assay

Catalysis of the reaction: indole + L-serine = L-tryptophan + H2O.

Genes annotated directly (1):
- TSBtype2 (tryptophan synthase beta type 2): enables, IDA PMID:20701934

Identifier: GO:0052684
Synonyms: L-serine hydro-lyase (adding indole; L-tryptophan-forming) activity
Parent terms: is a hydro-lyase activity
